Organism: Homo sapiens
Source: DisGeNET, all sources
Class: Disease or Syndrome

Score 0.1 to 0.3 (16):
- KRT6A (keratin 6A)
- CTSC (cathepsin C)
- INSR (insulin receptor)
- KRT5 (keratin 5)
- KRT6B (keratin 6B)
- KRT14 (keratin 14)
- KRT16 (keratin 16)
- KRT17 (keratin 17)
- LORICRIN (loricrin cornified envelope precursor protein)
- PLEC (plectin)
- ADAM17 (ADAM metallopeptidase domain 17)
- IKBKG (inhibitor of nuclear factor kappa B kinase regulatory subunit gamma)
- TP63 (tumor protein p63)
- GJB6 (gap junction protein beta 6)
- SLURP1 (secreted LY6/PLAUR domain containing 1)
- ZSWIM6 (zinc finger SWIM-type containing 6)

Score below 0.1, mostly text-mined (1):
- NAT9 (N-acetyltransferase 9)

Disease: Onychogryposis
UMLS: C0263537
